Organism: Mus musculus (genes given as human orthologs)
Source: Harmonizome dataset MPO Gene-Phenotype Associations
Set type: phenotype
Association: gene-phenotype associations from phenotyping studies of knockout mice
Measurement: association by various assays depending on phenotype

Genes (12):
NR1H4, ABCB11, SIK3, FABP6, PCSK9, NR0B2, IFT88, SLC13A1, MBOAT4, STARD10, GCGR, MIR122

Gene set: increased bile salt level
increased concentration of the steroid salts derived from cholesterol in the liver, produced as bile acids and secreted in the biliary system as bile salts; these play an important role in the digestion and absorption of fats (Mammalian Phenotype Ontology, MP_0004789)
Link: http://www.informatics.jax.org/searches/Phat.cgi?id=MP:0004789
